ML268 Analog
Homo sapiens, Probes & Drugs

Targets (5):
- ALDH1A1 (aldehyde dehydrogenase 1 family member A1): biochemical pActivity 4.5
- LEF: biochemical pActivity 5.4
- LMNA (lamin A/C): biochemical pActivity 4.45
- RORC (RAR related orphan receptor C): biochemical pActivity 4.45
- TSHR (thyroid stimulating hormone receptor): biochemical pActivity 4.7
